nucleocytoplasmic transport
Drosophila melanogaster, Gene Ontology annotations

The directed movement of molecules between the nucleus and the cytoplasm.

Identifier: GO:0006913
Parent terms: is a nuclear transport
Child terms with annotated genes: nuclear export (90); import into nucleus (50)
Aspect: biological process
Evidence codes: IBA biological aspect of ancestor; IEA electronic annotation; IMP mutant phenotype; ISS sequence or structural similarity; NAS non-traceable author statement

Genes annotated directly (32):
- Nup133 (Nucleoporin 133kD): involved in, NAS PMID:35563762; IEA
- mbo (members only): involved in, NAS PMID:35563762; IEA
- Nup62 (Nucleoporin 62kD): involved in, NAS PMID:35563762
- Gle1 (Gle1 RNA export mediator): involved in, NAS PMID:35563762
- Nup54 (Nucleoporin 54kD): involved in, NAS PMID:35563762; ISS
- Nup58 (Nucleoporin 58kD): involved in, NAS PMID:35563762; IEA; ISS; IBA
- Nup93-1 (Nucleoporin 93kD-1): involved in, NAS PMID:35563762
- Nup35 (Nucleoporin 35kDa): involved in, NAS PMID:35563762; IEA
- Nup205 (Nucleoporin 205kD): involved in, NAS PMID:35563762
- Gp210 (Glycoprotein 210 kDa): involved in, NAS PMID:35563762
- Nup50 (Nucleoporin 50kD): involved in, NAS PMID:35563762
- Nup188 (Nucleoporin 188kDa): involved in, NAS PMID:35563762
- Ndc1 (Nuclear division cycle 1): involved in, NAS PMID:35563762
- Nup44A (Nucleoporin at 44A): involved in, NAS PMID:35563762
- Nup358 (Nucleoporin 358kD): involved in, NAS PMID:35563762
- Nup160 (Nucleoporin 160kD): involved in, NAS PMID:35563762; IEA
- Nup153 (Nucleoporin 153kD): involved in, NAS PMID:35563762
- Elys (elys): involved in, NAS PMID:35563762
- Nup98-96 (Nucleoporin 98-96kD): involved in, NAS PMID:35563762; IEA
- Nup154 (Nucleoporin 154kD): involved in, NAS PMID:35563762; IEA
- Nup37 (Nucleoporin 37kD): involved in, NAS PMID:35563762
- Aladin (aladin): involved in, NAS PMID:35563762; ISS
- Nup43 (Nucleoporin 43kD): involved in, NAS PMID:35563762
- RanGAP (Ran GTPase activating protein): involved in, IMP PMID:11702947; NAS PMID:12539236
- Mapmodulin (mapmodulin): involved in, ISS
- Nup75 (Nucleoporin 75kD): involved in, NAS PMID:35563762
- Mgtor (Megator): involved in, NAS PMID:35563762
- Rae1 (Rae1): involved in, NAS PMID:35563762
- Nup214 (Nucleoporin 214kD): involved in, NAS PMID:35563762
- Sec13 (Secretory 13): involved in, NAS PMID:35563762
- Nup93-2 (Nucleoporin 93kD-2): involved in, NAS PMID:35563762
- Nup107 (Nucleoporin 107kD): involved in, NAS PMID:35563762; IEA

Genes annotated directly: involved in, IEA (5):
Ntf-2 Ntf-2r Nxt1 Ran Ran-like

Complexes and other annotated entities (1):
- Nuclear pore complex: involved in, NAS PMID:35563762

Further genes annotated to more specific terms (89):
- alphaKap4 (alpha Karyopherin-4)
- aPKC (atypical protein kinase C)
- Apl (Apollo)
- Arp3 (Actin-related protein 3)
- Arpc1 (Actin-related protein 2/3 complex, subunit 1)
- Arts (Artemis)
- Cbp20 (cap binding protein 20)
- Cbp80 (cap binding protein 80)
- CCDC53 (Coiled-coil domain containing 53)
- cdm (cadmus)
- CG10286 (uncharacterized protein)
- CG10903 (uncharacterized protein)
- CG10950 (uncharacterized protein)
- CG11123 (uncharacterized protein)
- CG12782 (uncharacterized protein)
- CG13926 (uncharacterized protein)
- CG14712 (uncharacterized protein)
- CG18259 (uncharacterized protein)
- CG42390 (uncharacterized protein)
- CG43711 (uncharacterized protein)
- CG6961 (uncharacterized protein)
- CG7907 (uncharacterized protein)
- CG8149 (uncharacterized protein)
- CG8219 (uncharacterized protein)
- CG9915 (uncharacterized protein)
- Clbn (Caliban)
- cpa (capping protein alpha)
- cpb (capping protein beta)
- Cse1 (Chromosome segregation 1)
- Dbp80 (Dead box protein 80)
- dsx-c73A (doublesex cognate 73A)
- e(y)2 (enhancer of yellow 2)
- e(y)2b (enhancer of yellow 2b)
- ebo (ellipsoid body open)
- edl (ETS-domain lacking)
- eIF6 (eukaryotic translation initiation factor 6)
- emb (embargoed)
- FAM21 (Family with sequence similarity 21)
- Fs(2)Ket (Female sterile (2) Ketel)
- Hel25E (Helicase at 25E)
- Hph (HIF prolyl hydroxylase)
- Hpr1 (Hpr1)
- Impbeta11 (Importin beta11)
- Ipo9 (Importin 9)
- Kap-alpha1 (karyopherin alpha1)
- Kap-alpha3 (karyopherin alpha3)
- Karybeta3 (Karyopherin beta 3)
- LTV1 (LTV1 ribosome biogenesis factor)
- mago (mago nashi)
- Moe (Moesin)
- msk (moleskin)
- Mys45A (Mystery 45A)
- Nmd3 (Nonsense-mediated mRNA 3)
- Ns2 (Nucleostemin 2)
- Ns3 (Nucleostemin 3)
- nxf2 (nuclear RNA export factor 2)
- Nxf3 (Nuclear export factor 3)
- PCID2 (PCI domain-containing protein 2)
- Pen (Pendulin)
- Phax (Phosphorylated adaptor for RNA export)
- Ranbp16 (Ranbp16)
- Ranbp21 (Ranbp21)
- RanBP3 (Ran binding protein 3)
- Rcc1 (Regulator of chromosome condensation 1)
- Ref1 (RNA and export factor binding protein 1)
- Ref2 (RNA and export factor binding protein 2)
- Ripalpha (RPA-interacting protein alpha)
- sbr (small bristles)
- Sem1 (Suppressor of exocyst mutations 1)
- SF2 (Splicing factor 2)
- Sgf11 (SAGA associated factor 11kDa)
- Snup (Snurportin)
- sqd (squid)
- Strump (Strumpellin)
- SWIP (Strumpellin and WASH-interacting protein)
- tex (tex)
- tho2 (tho2)
- thoc5 (thoc5)
- thoc6 (thoc6)
- thoc7 (thoc7)
- Tnpo (Transportin)
- Tnpo-SR (Transportin-Serine/Arginine rich)
- Torsin (torsin)
- tsu (tsunagi)
- U2af50 (U2 small nuclear riboprotein auxiliary factor 50)
- Vhl (von Hippel-Lindau)
- wash (washout)
- xmas (xmas)
- ZC3H3 (ZC3H3)
